Organism: Homo sapiens
Source: HGNC gene groups

Members (6):
MIR181A2, MIR181A1, MIR181B1, MIR181B2, MIR181C, MIR181D

Gene group: MicroRNA MIR181 family (MIR181)
In molecular biology miR-181 microRNA precursor is a small non-coding RNA molecule. MicroRNAs (miRNAs) are transcribed as ~70 nucleotide precursors and subsequently processed by the RNase-III type enzyme Dicer to give a ~22 nucleotide mature product. In this case the mature sequence comes from the 5' arm of the precursor. They target and modulate protein expression by inhibiting translation and / or inducing degradation of target messenger RNAs. This new class of genes has recently been shown to play a central role in malignant transformation. miRNA are downregulated in many tumors and thus appear to function as tumor suppressor genes. The mature products miR-181a, miR-181b, miR-181c or miR-181d are thought to have regulatory roles at posttranscriptional level, through complementarity to target mRNAs. miR-181 which has been predicted or experimentally confirmed in a wide number of vertebrate species as rat, zebrafish, and in the pufferfish (see below) (MIPF0000007). References: PMID:19221487, PMID:25174404.
Identifier: HGNC group 1718
Parent terms: subgroup of MicroRNAs (MIR)
